Organism: Homo sapiens
Source: Probes & Drugs

Targets (9):
- ALDH1A1 (aldehyde dehydrogenase 1 family member A1): biochemical pActivity 4.55
- CYP1A2 (cytochrome P450 family 1 subfamily A member 2): biochemical pActivity 4.8
- CYP2C19 (cytochrome P450 family 2 subfamily C member 19): biochemical pActivity 5.25
- CYP2C9 (cytochrome P450 family 2 subfamily C member 9): biochemical pActivity 6.15
- HPGD (15-hydroxyprostaglandin dehydrogenase): biochemical pActivity 4.65
- KDM4E (lysine demethylase 4E): biochemical pActivity 5.0
- KMT2A (lysine methyltransferase 2A): biochemical pActivity 4.4
- MEN1 (menin 1): biochemical pActivity 4.4
- PTPN11 (protein tyrosine phosphatase non-receptor type 11): biochemical pActivity 6.4

Compound: PD233133
